# abnormal primordial germ cell migration

Organism: Mus musculus
Source: Mouse Genome Informatics, Mammalian Phenotype annotations of single-gene genotypes

any anomaly in the orderly movement of a primordial germ cell, a cell specialized to produce haploid gametes, from one site to another during development

Genes whose perturbation gives this phenotype (12):
- Cxcl12 (C-X-C motif chemokine ligand 12): Cxcl12<tm1Tng>/Cxcl12<tm1Tng> PMID:12684531
- Cxcr4 (C-X-C motif chemokine receptor 4): Cxcr4<tm1Yzo>/Cxcr4<tm1Yzo> PMID:12900445; Cxcr4<tm1Tng>/Cxcr4<tm1Tng> PMID:12684531
- Ddx4 (DEAD box helicase 4): Ddx4<tm1Tnc>/Ddx4<tm1Tnc> PMID:10766740; Ddx4<tm1Tnc>/Ddx4<+> PMID:10766740
- Dennd1a (DENN domain containing 1A): Dennd1a<em1Jgfu>/Dennd1a<em1Jgfu> PMID:30884041
- Foxc1 (forkhead box C1): Foxc1<tm1Blh>/Foxc1<tm1Blh> PMID:16412416
- Kit (Kit proto-oncogene receptor tyrosine kinase): Kit<W-e>/Kit<W-e> PMID:8136523; Kit<tm1Alf>/Kit<tm1Alf> PMID:8898216
- Kitl (kit ligand): Kitl<Sl-36R>/Kitl<Sl-36R> PMID:15917341; Kitl<Sl-39R>/Kitl<Sl-39R> PMID:15917341; Kitl<Sl-d>/Kitl<Sl-d> PMID:15917341; 1 more
- Mad2l2 (MAD2 mitotic arrest deficient-like 2): Mad2l2<tm1.1Mpz>/Mad2l2<tm1.1Mpz> PMID:24009519
- Mirc5: Mirc5<tm1Jae>/Mirc5<tm1Jae> PMID:21844366
- Prdm1 (PR domain containing 1, with ZNF domain): Prdm1<tm1Masu>/Prdm1<tm1Masu> PMID:15937476
- Ror2 (receptor tyrosine kinase-like orphan receptor 2): Ror2<tm1Ymi>/Ror2<tm1Ymi> PMID:22216013; Ror2<Y324C>/Ror2<Y324C> PMID:22216013
- Wnt5a (WNT family member 5A): Wnt5a<tm1Amc>/Wnt5a<tm1Amc> PMID:22216013

Identifier: MP:0002982
Synonyms: abnormal PGC migration
Parent terms: is a abnormal cell migration; is a abnormal germ cell physiology
